# hsa-miR-766

Organism: Homo sapiens
Source: Harmonizome dataset TargetScan Predicted Nonconserved microRNA Targets
Set type: microRNA
Association: target gene-microRNA associations predicted using nonconserved miRNA seed sequences
Measurement: association by computational motif search

microRNA 766. microRNAs (miRNAs) are short (20-24 nt) non-coding RNAs that are involved in post-transcriptional regulation of gene expression in multicellular organisms by affecting both the stability and translation of mRNAs. miRNAs are transcribed by RNA polymerase II as part of capped and polyadenylated primary transcripts (pri-miRNAs) that can be either protein-coding or non-coding. The primary transcript is cleaved by the Drosha ribonuclease III enzyme to produce an approximately 70-nt stem-loop precursor miRNA (pre-miRNA), which is further cleaved by the cytoplasmic Dicer ribonuclease to generate the mature miRNA and antisense miRNA star (miRNA*) products. The mature miRNA is incorporated into a RNA-induced silencing complex (RISC), which recognizes target mRNAs through imperfect base pairing with the miRNA and most commonly results in translational inhibition or destabilization of the target mRNA. The RefSeq represents the predicted microRNA stem-loop. [provided by RefSeq, Sep 2009] (NCBI Entrez Gene Database, 768218)

Genes (780):
MOSPD2, SLC25A11, HS6ST3, MAGEA5P, STRADA, MYH15, PDCL3, ZBBX, C2orf80, B3GALNT2, S1PR3, RGPD3, ZNF676, KNG1, LDLRAD4, TIMM8A, CEACAM6, ZNF493, CABP4, URB2, DPPA4, CUL5, GPR155, RIPK1, KNOP1,
CRISP1, IMP3, SMIM5, METAP1D, CYLC2, CHTF18, HOXA13, FAM131B, PPM1M, SLIT3, EIF2AK2, PIK3IP1, HNRNPF, LOC100533997, CFAP70, PCSK6, LRR1, MTHFD1L, RNF157, VIT, CCDC74A, GPD2, CHRNA5, CPED1, KLK7,
VPS39, NFX1, MLKL, EIF2B3, ZNF732, PPAN-P2RY11, HTATIP2, ZNF257, ITSN2, TUBA8, CCDC74B, DCLK3, SLC35A4, IL7, ZNF705A, P2RY11, PTGR2, THBD, ADGRF3, CSF3R, TSPAN6, KLHL4, CFAP107, TMEM200A, BEST1,
STRA6, KIR3DS1, ZNF208, ZNF490, TRIM45, DTNA, TIMM9, KIR2DL2, KIR2DL1, POMT2, TGFBR1, ZNF559, ARPIN, IL25, KIR2DL5B, KIR2DL5A, MED18, OSBPL6, ZBTB9, COMMD9, BTN3A2, RAD52, ABCC6, FARSB, MAPRE1,
LELP1, PSRC1, PTHLH, REXO4, EYA3, RGS16, ZNF845, CNTF, HAS3, MAGEC1, ARHGAP22, TMEM182, NYNRIN, ADNP2, STPG1, FOXI1, SLC16A6, CCDC69, NEU1, WNK1, SFXN4, MBLAC1, NEUROG1, OAT, TMEM140,
INKA2, A1CF, EPDR1, NAPA, ANKRD27, KAZN, KRT77, CCNQP1, EFNB2, DNAJC27, GCC2, GFI1B, TOR1B, DUSP26, MBOAT2, KIR3DL3, SHISA2, YARS1, ZNF594, THAP5, PPP1R3G, RAD51, ARMC7, KIF13A, GIPR,
FAM219A, EPHA10, FBXO22, FOXD4L1, MBP, SGPL1, KIR2DL3, ADPGK, SLC8B1, RAB29, DELE1, SURF6, MPP4, NGB, KIR2DS2, MLF1, SLC38A12, TTC9, CDC42BPB, AMOT, IVD, CTSK, TUFT1, TANGO2, ARHGAP1,
ABCA7, KIR2DS4, HK1, MRFAP1, TMEM42, HHIPL1, KIR2DS5, LOC389831, KLHL29, BAP1, MECP2, PRKN, TBC1D2B, VPS26C, RRM2B, TMEM98, ENC1, CIMAP1D, GNAI3, BLCAP, LAIR1, SDR42E1, RSPO3, ZG16, CCNQ,
ADCY7, RNLS, TSPAN17, FOXD4, MRPS11, FBLN1, SH3PXD2B, EXT2, VAMP8, SLC17A8, ULBP1, SIX2, EXD2, SKA1, ZNF248, RBP7, FOXD4L6, G6PC2, CYP11B2, MLH3, PAQR7, TMPRSS13, ADAM9, RGPD5, ADAM33,
XKR7, PARP1, SPATS2, GRIP2, WBP1, BRWD1, CEP20, PPP1R1A, CBFA2T3, VPS53, PSEN2, SYTL3, SLC26A10P, SOX3, TM2D2, TFE3, ADD2, RSAD1, F7, WDR89, ENTREP2, RGPD6, SACK1C, RGPD4, EEIG1,
RGPD8, PREX1, ZSCAN22, FOXD4L3, MVK, NR3C2, LYPLA2, RTL5, PLXNA4, FGFR4, TCIM, SEMA4D, EVPLL, C20orf203, HES2, CELF1, TDG, GPRASP1, CCDC149, UQCRB, MOB3C, TMEM174, PADI6, ABCC12, DUSP7,
SLC2A3, CYSRT1, TMPRSS4, ST14, GLB1L2, GARRE1, ZNF607, CD226, NPRL3, NADK, LRP1, A1BG, FAM169A, ATM, SLC25A34, TSPOAP1, PTPN20, OR2W5, ASPHD1, TLR7, SFN, CXCR1, WFIKKN2, FOXD4L4, KLHL6,
GTSE1, ARAP1, FOXD4L5, RORC, PPOX, SNX29, TNFRSF21, TNN, HIF1AN, NIPSNAP1, CCL13, RGS4, NSG2, LRPAP1, KLHL1, DLC1, SERINC2, SLC47A2, SKP2, CADM3, C1QTNF6, FAM229B, DLX3, SKI, F8,
KCNK6, SLC35H1, PLCB3, TMEM120B, GPANK1, PCBP3, KCNQ1, DDIT4L, RRP7A, MINDY2, SYNPO, TBC1D8B, PGF, MAFK, RGS20, ZNF785, PNMA3, ITPR2, JAKMIP3, TIMM44, BET1L, TPD52L3, FADS1, PPCDC, NAGPA,
PEAR1, FUS, PSD4, FLG, CD300LG, KLF6, AARD, SYNE2, RET, PIN4, DKC1, DYNC1LI1, TMEM132B, WDR20, GPR132, TCAIM, DSG3, TMEM107, LMAN2, MUC21, SAPCD2, ZNF526, PSD3, GK5, ODF2L,
ZCCHC24, MINPP1, VNN1, ACP7, TRIM16, NOD1, LSM8, SLC17A4, QDPR, SEC24C, KRTAP19-3, TSG101, EEF1AKMT2, FFAR2, JMJD4, OR52K2, ZSWIM4, CDK9, PFKM, HNF4A, ZFX, ZNF761, VMA21, PSD2, ALDH1A3,
NIT2, GPER1, ZDHHC20, KLF11, ARHGEF7, EIF3D, BAZ2A, SMIM13, ATP13A4, MYLK, PLXNA1, TMCC2, ASB6, SPNS3, ZNF514, GPNMB, ECHDC1, DHX37, KCNG4, ZFR2, PRLR, LCE3E, HDAC11, GLB1L3, SLC4A8,
SLC18A1, PANX3, NFAM1, COL17A1, KIF14, AMER3, PPM1F, FDX1, CD300E, IL17RE, TRIM62, DAZAP2, TXNL4B, A2M, DCAF5, PEX11A, XAF1, ICOS, CHST12, LHX3, HS3ST4, LRSAM1, RPL14, SMS, PSG1,
PSG4, CEACAM7, PRPF40A, RPAIN, COIL, QRICH2, N4BP3, XK, AMZ1, SPEG, CNP, FMNL3, ERLIN2, KANSL3, AARS2, CD24, DAB2IP, SCRT1, ZNF324, AK1, PSG8, CUL7, COL6A3, SART3, UBE4A,
ZNF468, MBD1, GDF6, GINS3, L3MBTL4, TMEM106A, EXOC3L2, PLIN4, HPS4, MAP7D3, AKAP6, ZNF606, SRP72, RAB11FIP3, LILRA5, TPP2, ALKBH5, TMEM212, RPTOR, PPFIA1, TGIF2LY, MFN2, PIK3R1, IGF1, SEC16A,
MAPT, SLC27A3, TTC4, ANKRD13B, SMIM10, YBEY, THEMIS2, SH3RF3, BCL2L15, TWNK, DHRS4L1, G6PC1, TREML2, ARSL, ALDH18A1, IGFBP2, MED12L, PARD3, INPP4A, SYAP1, PLAAT3, CCL22, RWDD2B, MME, BTF3L4,
CBLL2, CACNG8, HEPN1, TNFRSF1A, MEPCE, WHAMM, IFFO1, ERP29, MTCL1, RASL12, SLC1A5, FLOT1, FGB, CBX4, PKHD1, ST6GALNAC6, KLHL25, TCEANC2, MAP4K5, WSCD1, KDM3B, PPL, SELENOH, XKR6, PHETA1,
THEM6, RBP3, FAM163A, PEX5L, DDX17, NUS1, RPL34, VMA22, JDP2, FBXO34, PLEKHA5, OTUD1, P2RX7, SNTA1, CXCR2, PMF1, PHC2, FRZB, PNP, LPCAT1, SFTPA2, MSN, PALD1, ZNF862, SORL1,
ZNF28, YOD1, KLHL28, RASSF6, PRPH2, STX18, TAX1BP3, PTP4A2, SLC44A2, CHD8, ESS2, GID8, STAM2, PDF, BTN2A1, ATRN, DAP, CHURC1, KCNH1, COG8, CDH2, ABHD4, PDCD2, SP100, VSX2,
GPATCH4, VAPB, POU3F2, SLC25A53, METTL1, LINC02908, DRAXIN, EDNRA, ACKR2, DCAF4, SNX22, SLC36A1, MRPS7, ARRDC5, ISM1, SDCCAG8, DDX42, S100A2, REXO1L1P, REPIN1, COBL, BMP6, CYTH2, CFAP20DC, SMCR8,
LRCH1, PCNT, EFNA3, ADCY9, SPECC1L, GLDC, ARSB, ADAMTSL1, SSRP1, CYB561D2, RETREG3, UBL4A, TSLIG3A, VPS26A, UCK1, ST8SIA1, MAP2, ABCC9, SESN1, HRH2, L3MBTL2, TECPR1, DNAH11, P4HB, SNED1,
SPTSSB, GAGE1, KAZALD1, PLPP6, C22orf46P, CNNM3, PGPEP1, SLC6A12, GATA4, KCNA6, SPATA2L, RNF144B, ANKRD6, NTN1, CCR9, SCNN1A, INSM1, CTSV, CHEK1, SLC6A20, KIF6, MAT1A, ZFAND2B, RDH8, KLK2,
NUP214, ARMH3, ZNF784, SLC5A7, SNX19, C17orf75, SNHG28, NKX3-1, ATXN7L1, OGDHL, LAMC2, POMK, UQCR11, WTIP, PLAUR, CD34, ALDH4A1, GPT2, PUS7L, C7orf25, DGKZ, SEZ6, MSI1, TMEM221, PEX13,
APOL3, IRF7, TMEM51, SLC2A4RG, DMBX1, DLD, SLC15A2, ALPK1, TRAFD1, TRMT5, SEMA3B, FAM78A, SCN3B, PIK3CD, ADAMTS15, DUSP4, B3GNT3, RAD9A, TM4SF20, VAMP2, MAGEB16, SACK1H, ZNF416, TBX19, GTF2IRD2,
KRT73, KCTD15, TNIP2, OXSR1, NOL3, DCAF4L1, CD160, SNPH, ZFP57, GBP6, MARCHF9, PDE4C, MRM1, TMEM185B, ASXL1, CLLU1, SEPTIN3, PEX5, REEP5, EPN2, SLC6A16, SYPL2, FUT3, EPX, DNAJC14,
NUP210, HEMK1, PLA2G4C, FATE1, ARIH2, RER1, PLEKHA7, RND2, PSD, NDUFAF6, RPS6KL1, MLLT6, ZCCHC3, SMIM15, AMT, ATAD3B, KRTAP5-7, GTF2IRD2B, FAM50A, NOCT, VRTN, ENPP3, ZNF281, NDRG3, CTDSP2,
RP9, DNAH5, LMOD1, KCTD7, P2RX6

Link: http://www.targetscan.org/cgi-bin/targetscan/vert_70/targetscan.cgi?mirg=hsa-miR-766
